Set: HP_ABNORMAL_THALAMUS_MORPHOLOGY
Species: Homo sapiens
Database: MSigDB 2026.2.Hs, Human Phenotype Ontology
Description: Abnormal thalamus morphology. An abnormality of the thalamus. [https://orcid.org/0000-0002-0736-9199]
Exact source: HP:0010663

Members (56):
- POMT1 (protein O-mannosyltransferase 1)
- SMO (smoothened, frizzled class receptor)
- RANBP2 (RAN binding protein 2)
- MED17 (mediator complex subunit 17)
- TUBB3 (tubulin beta 3 class III)
- SMARCE1 (SWI/SNF related BAF chromatin remodeling complex subunit E1)
- TBC1D32 (TBC1 domain family member 32)
- TERT (telomerase reverse transcriptase)
- SLC6A1 (solute carrier family 6 member 1)
- TRAF7 (TNF receptor associated factor 7)
- PIK3CA (phosphatidylinositol-4,5-bisphosphate 3-kinase catalytic subunit alpha)
- TREM2 (triggering receptor expressed on myeloid cells 2)
- PTCD3 (pentatricopeptide repeat domain 3)
- SMARCB1 (SWI/SNF related BAF chromatin remodeling complex subunit B1)
- GTPBP3 (GTP binding protein 3, mitochondrial)
- TUBB2B (tubulin beta 2B class IIb)
- GFAP (glial fibrillary acidic protein)
- PIK3C2A (phosphatidylinositol-4-phosphate 3-kinase catalytic subunit type 2 alpha)
- SLC6A11 (solute carrier family 6 member 11)
- COASY (Coenzyme A synthase)
- TWNK (twinkle mtDNA helicase)
- CP (ceruloplasmin)
- PDGFB (platelet derived growth factor subunit B)
- FTL (ferritin light chain)
- DCC (DCC netrin 1 receptor)
- CMPK2 (cytidine/uridine monophosphate kinase 2)
- RRP12 (ribosomal RNA processing 12 homolog)
- SLC2A1 (solute carrier family 2 member 1)
- JAM2 (junctional adhesion molecule 2)
- BORCS8 (BLOC-1 related complex subunit 8)
- MFF (mitochondrial fission factor)
- POMGNT1 (protein O-linked mannose N-acetylglucosaminyltransferase 1 (beta 1,2-))
- CLN8 (CLN8 transmembrane ER and ERGIC protein)
- MYORG (myogenesis regulating glycosidase)
- HEXB (hexosaminidase subunit beta)
- GSX2 (GS homeobox 2)
- POMT2 (protein O-mannosyltransferase 2)
- IARS2 (isoleucyl-tRNA synthetase 2, mitochondrial)
- POLG (DNA polymerase gamma, catalytic subunit)
- DNM1L (dynamin 1L)
- GMPPB (GDP-mannose pyrophosphorylase B)
- SCP2 (sterol carrier protein 2)
- TUBA1A (tubulin alpha 1a)
- FAAP100 (FA core complex associated protein 100)
- SUFU (SUFU negative regulator of hedgehog signaling)
- POMK (protein O-mannose kinase)
- NDE1 (nudE neurodevelopment protein 1)
- PTCH1 (patched 1)
- COX10 (cytochrome c oxidase assembly factor heme A:farnesyltransferase COX10)
- EXOC2 (exocyst complex component 2)
- BAP1 (BRCA1 associated deubiquitinase 1)
- EXOC7 (exocyst complex component 7)
- MTRFR (mitochondrial translation release factor in rescue)
- AKT1 (AKT serine/threonine kinase 1)
- NF2 (NF2, moesin-ezrin-radixin like (MERLIN) tumor suppressor)
- FKRP (fukutin related protein)
